GTF2IRD2B human tf ARCHS4 coexpression
Homo sapiens, Enrichr library ARCHS4 TFs Coexp

Set type: genes whose expression correlates most with the named gene across public RNA-seq samples
Resource: http://amp.pharm.mssm.edu/archs4

Genes (299):
ABCA9, ABCB9, AC000367.1, AC008914.1, AC156455.2, ACKR2, ACOT11, ADAM3A, ADAMTSL3, AKR1B15, AL365202.1, AP003068.18, AP006285.1, AP006285.2, ASB18, ASB3, ATF4P1, ATF4P2, ATP1A4, ATXN7L3B, BCL2L14, BCO2, C12orf60, C2orf81, C2orf92,
CA5A, CATIP, CATSPER2, CCDC122, CCDC125, CCDC144A, CCDC180, CCDC30, CCDC40, CDKL5, CEACAM22P, CEP112, CFAP221, CFAP69, CFAP74, CFAP97D1, CHST12, CLN3, CLN5, CRLF3, CTC-428G20.1, CTC-470C15.1, CYB5R4, CYB5R5, CYP3A5,
DALRD3, DAPK2, DDX28, DNM1P46, DPY19L2P2, EEF1DP7, EFCAB12, EFCAB3, EFCAB6, EFHC1, EML6, F2RL3, FAM153B, FAM153CP, FAM186A, FAM228B, FAM32A, FAM47E, FBXO15, FBXO24, FER1L5, FOXL2NB, FRK, FSIP2, FTO,
GADL1, GALNT14, GALNT16, GLIPR1L2, GNGT2, GOLGA2P5, GOLGA8R, GRAMD4P3, GSG1, GSTO2, GTF2IP7, GUCD1, H3P6, HCAR1, HELB, HERC2P3, HMGB1P44, HNRNPA1P54, HOGA1, HSPE1P10, HTN1, IGHVII-20-3, INPP5B, INTU, IQCC,
IZUMO1, IZUMO2, KANSL1L, KCNA7, KIAA1328, KIAA2012, KIF6, KIR3DX1, KLRD1, L3MBTL1, L3MBTL4, LANCL2, LDHAL6CP, LINC02898, LPA, LPAL2, LRMDA, LRRC37A2, LRRC37A3, LRRC74BNL, LRTOMT, MAGI2, MCF2L2, MDM4, MEIOC,
MESTP1, MOGAT3, MORN3, MPV17L, MRLN, MTRFR, MYCBPAP, MYH7B, MYLK3, N4BP2L2, NBPF10, NBPF9, NOL12, NOS1, NOTCH4, NPAP1, NPHP1, NPIPB11, NPIPB4, NPIPB5, NT5C, NUGGC, ODF2L, OLA1P3, OPRM1,
OR7D2, OR9Q1, OTOA, PCBD2, PCDHGA8, PDCD5P2, PDE11A, PDE4C, PKD1L2, PLEKHM1P1, PLIN5, PLPBP, POLR1HASP, POU3F3, PPIAL4F, PPP5D1P, PRKN, PRLHR, PROKR2, PRSS40A, PXYLP1, R3HDM2P2, RAB3IP, RABEP2, RAD51D,
RASA4, RBM6, RDH16, REXO1L1P, RGPD5, RGPD8, RILPL1, RINL, RNFT2, RP1-76C18.1, RP11-111M22.2, RP11-124L9.1, RP11-124L9.2, RP11-140L24.3, RP11-231C14.4, RP11-307A17.2, RP11-313P13.4, RP11-333A23.2, RP11-449H3.1, RP11-455G16.1, RP11-473P24.2, RP11-534L6.3, RP11-536C10.3, RP11-587D21.1, RP11-749H20.3,
RP11-814E24.1, RP3-354N19.3, RP3-476K8.4, RP3-499B10.3, RP5-1000K24.2, RPL13P6, RPL15P21, RPL19P1, RPL24P4, RPL5P9, RPS2P48, RPS6KA5, RPSAP14, RPSAP47, RRN3P1, SAP18P2, SDCCAG8, SELENOK, SEPTIN7P2, SH3TC2, SHROOM4, SLC14A2, SLC25A45, SLC35E2A, SLC71A3P,
SLFN12L, SPATA17, SPATA31A7, SPATA6L, SPDYE1, SPDYE10, SPDYE11, SPDYE21, SPDYE3, SPEF2, SPIRE2, SRGAP3, STAG3L3, STARD9, STK33, STPG1, STRC, SYT15, SZT2, TACC2, TAF1L, TARS3, TBC1D10A, TBC1D17, TBX6,
TCAF2, TCTN2, TEX35, TEX9, TMEM116, TMEM212, TMEM213, TOGARAM2, TPT1P3, TRAPPC5, TRGV10, TRIM72, TRIM73, TRO, TRPM6, TSEN54, TSLIG3C, USHBP1, VNN3P, VWC2, WHAMMP3, WTIP, XPNPEP3, ZBTB16, ZBTB20,
ZBTB8B, ZC3H10, ZC3H11D, ZC3H6, ZDHHC15, ZDHHC24, ZNF169, ZNF280D, ZNF333, ZNF37BP, ZNF385C, ZNF471, ZNF506, ZNF527, ZNF559-ZNF177, ZNF596, ZNF599, ZNF652, ZNF658B, ZNF665, ZNF713, ZNF716, ZNF785, ZNF891
